Set: negative regulation of ATP metabolic process
Species: Homo sapiens
Database: Harmonizome dataset GO Biological Process Annotations 2025
Description: Any process that stops, prevents or reduces the frequency, rate or extent of ATP metabolic process. (Gene Ontology, GO_1903579)
Link: http://amigo.geneontology.org/amigo/term/GO:1903579
Set type: biological process
Association: gene-biological process associations from curated gene annotations
Measurement: association by literature curation

Genes (15):
- ACTN3 (actinin alpha 3)
- TIGAR (TP53 induced glycolysis regulatory phosphatase)
- HDAC4 (histone deacetylase 4)
- NUPR1 (nuclear protein 1, transcriptional regulator)
- FBP1 (fructose-bisphosphatase 1)
- CBFA2T3 (CBFA2/RUNX1 partner transcriptional co-repressor 3)
- SIRT6 (sirtuin 6)
- NCOR1 (nuclear receptor corepressor 1)
- FIS1 (fission, mitochondrial 1)
- TRIM63 (tripartite motif containing 63)
- PPARA (peroxisome proliferator activated receptor alpha)
- GIT1 (GIT ArfGAP 1)
- PID1 (phosphotyrosine interaction domain containing 1)
- PARP1 (poly(ADP-ribose) polymerase 1)
- FLCN (folliculin)
